Organism: Drosophila melanogaster
Source: FlyEnrichr library GO Biological Process 2018
Set type: genes annotated to a Gene Ontology biological process

Genes (39):
ex, InR, sfl, Pten, S6k, Nos, chico, foxo, bchs, Tao, dally, hid, p53, ft, Tsc1, dlp, gig, usp, sbb, RtGEF, Hipk, Mer, Ubx, Hs6st, tkv,
Git, wts, kis, Zyx, crb, Pi3K92E, kibra, Ilp2, hpo, dpp, Akt, Pdk1, Myc, sav

Set: regulation of organ growth (GO:0046620)
